Organism: Homo sapiens
Source: Harmonizome dataset GeneRIF Biological Term Annotations
Set type: biological term
Association: gene-biological term associations from literature-supported statements describing functions of genes
Measurement: association by literature curation

Genes (16):
- BCL2 (BCL2 apoptosis regulator)
- BRMS1 (BRMS1 transcriptional repressor and anoikis regulator)
- CD44 (CD44 molecule (IN blood group))
- CDH1 (cadherin 1)
- EIF4E (eukaryotic translation initiation factor 4E)
- KLF5 (KLF transcription factor 5)
- KRT19 (keratin 19)
- MMP2 (matrix metallopeptidase 2)
- MMP9 (matrix metallopeptidase 9)
- MYC (MYC proto-oncogene, bHLH transcription factor)
- NME1 (NME/NM23 nucleoside diphosphate kinase 1)
- PTEN (phosphatase and tensin homolog)
- PTGS2 (prostaglandin-endoperoxide synthase 2)
- STAT3 (signal transducer and activator of transcription 3)
- TGFB1 (transforming growth factor beta 1)
- THBS2 (thrombospondin 2)

Gene set: supraglottic
